high-density lipoprotein particle clearance (GO:0034384)
Homo sapiens, miEAA, GO Annotations indirect mature

microRNAs (51):
- hsa-miR-4294
- hsa-miR-3184-3p
- hsa-miR-199a-5p
- hsa-miR-4309
- hsa-miR-615-3p
- hsa-miR-3925-3p
- hsa-miR-6726-5p
- hsa-miR-3121-5p
- hsa-miR-6722-5p
- hsa-miR-5196-5p
- hsa-miR-1305
- hsa-miR-501-5p
- hsa-miR-450b-5p
- hsa-miR-627-3p
- hsa-miR-106a-3p
- hsa-miR-96-5p
- hsa-miR-3202
- hsa-miR-6874-5p
- hsa-miR-92a-3p
- hsa-miR-135a-5p
- hsa-miR-3135b
- hsa-miR-223-3p
- hsa-miR-877-3p
- hsa-miR-5739
- hsa-miR-924
- hsa-miR-1908-5p
- hsa-miR-185-5p
- hsa-miR-3610
- hsa-miR-3663-3p
- hsa-miR-324-5p
- hsa-miR-920
- hsa-miR-3158-5p
- hsa-miR-431-5p
- hsa-miR-6869-5p
- hsa-miR-5091
- hsa-miR-3198
- hsa-miR-5591-5p
- hsa-miR-4740-3p
- hsa-miR-199a-3p
- hsa-miR-4267
- hsa-miR-181d-3p
- hsa-miR-4747-5p
- hsa-miR-558
- hsa-miR-6500-5p
- hsa-miR-3179
- hsa-miR-135b-5p
- hsa-miR-1289
- hsa-miR-4633-3p
- hsa-miR-4487
- hsa-miR-4300
- hsa-miR-766-3p
